hsa-miR-495-3p
Homo sapiens, ENCORI (starBase), predicted sites supported by Argonaute CLIP-seq

Targets (3440):
TTC21B, SEC24A, ELF2, PDE4D, OXSR1, RCN2, NFIB, PFN2, AFF1, TMEM144, WDR26, CCNE2, ARF4, FAM43A, ZNF460, SLC17A7, ST8SIA3, KLHL18, POLDIP2, DGUOK, EMC1, CANT1, SF3A3, TP53, PICALM,
ZYG11B, DHX40, TRIP13, PXN, ZCCHC2, ARL5B, SEC23A, RBM8A, ARID5B, ACADSB, SNAPC3, NEXMIF, HNRNPAB, HECA, ITPKB, DOCK4, SLC39A9, MSL2, TSEN15, FSBP, CAMK4, NIPA1, ARHGAP5, SMYD4, DLST,
SLC35D4, HSPA13, SLFN11, EXOSC3, PRKACA, ZNF384, MAP3K5, CD164, ZNF106, AL365205.1, GALNT11, CAMK2G, RGS16, RTF1, ITCH, ABI3BP, SOS1, USP3, IGSF11, TOMM6, CCDC50, SGK1, RETREG1, PAAF1, SLC7A5,
HS2ST1, DDX6, SAMD4A, PRKAA1, ANKRD13A, PLS3, CCNJ, EGLN1, RABL2A, RNF8, EDC3, ZNF644, DLD, CEBPG, SAFB, ARIH1, XPO1, DNAJB4, PAG1, XTBD1, RBM47, ALG13, YTHDF3, CNOT2, NRAS,
LHFPL2, SLC7A6, GFRA1, ZFR, DNAJC16, PDLIM1, STK25, KMT2C, ZNF365, GATA3, SCD5, C1orf115, CAND1, JAKMIP1, DUSP11, VMA21, GLTP, DDX17, HHIP, ABCC5, CBLN4, ZBTB11, ZNF397, CIT, FRS2,
KPNA5, GALNT7, SEMA6D, TRUB1, FAM81A, MEX3B, CALD1, AURKA, BCLAF1, DNAJB9, TMBIM6, L3MBTL3, PALS2, LBR, PTPRC, RCBTB1, RAB21, CBX6, KLHL9, PRKX, BICRAL, MAGEH1, SH3PXD2A, DCAF8, MDFIC,
BMI1, COX7A2L, CALM1, ZNF462, CNTNAP1, CXCL5, TRIM37, EFNA5, SNX30, NCOA3, SENP2, ZNF624, CEP55, PIK3C2B, EIF1AX, EFCAB14, CHRNA2, CHEK1, FAM110B, AP001931.2, TTC33, SLC25A37, PPP6C, PRPF19, RNMT,
HSPA2, E2F3, ATL2, CAPZA2, APPL1, CXCR4, CDKL2, EDEM3, PLAG1, KLF3, CXCL12, MON2, RLIM, EPB41L5, TNFAIP2, C6orf120, ZC3H13, ZNF609, TNFRSF21, P4HA1, WDFY3, AC008695.1, CNOT9, SMARCD1, CMTM6,
ADGRF5, HNRNPA2B1, NR6A1, NKTR, ARLN, WDR44, MSANTD3-TMEFF1, XPOT, MGRN1, TNPO2, ARL8B, YIPF4, PPP3CA, SERP1, SLC12A2, PLOD2, PLSCR4, BUB1, GFM1, CCND2, CAMK2N2, NAA15, SLC47A1, METTL16, BZW1,
MYNN, DUSP22, RTL10, AASDHPPT, DSP, AAK1, TGIF2, DUS4L-BCAP29, PI15, EXOC5, GDAP1, RECK, ABCC4, COL5A2, DDIT4, STK24, KIF1B, SH3BP4, BRD4, MZT1, WIPI2, TMTC1, ABL2, FUBP3, SDC1,
USP28, KPNA6, CHMP3, CBX1, CLPX, PECAM1, FCRLA, CCN2, FZD3, RGMB, JDP2, ORAI2, NOTCH1, TMED7, SFPQ, SASH1, LSM14B, NOL4L, NAMPT, SAR1A, C12orf57, PIGA, CXADR, AGPS, SLTM,
ZNF81, MIGA1, PCDHGA10, CDK17, PPP4C, RC3H1, HIPK3, MALL, HAPSTR1, GAS1, CGAS, HMGCS1, H6PD, VCPIP1, EIF4B, GM2A, SPPL3, IKBIP, FBRSL1, PARD6G, CTDSPL, DCK, ANKRD11, SLC16A6, SSB,
PFKFB3, ELF4, ARID4B, YTHDC2, PDHA1, PCDH11Y, CCDC93, SART3, GNB4, XPNPEP1, ZNF770, LPGAT1, RPRD1A, RABL2B, GPRC5B, CKS2, SPCS3, LRRC40, DEDD, SEC14L1, SLC5A3, SETD5, GRIN2A, MEX3C, G3BP1,
RTN4R, CBFB, BMP2K, C11orf58, MIS18A, PPP1CC, L2HGDH, YES1, BMP7, HPS3, MAP1B, AC073508.2, ANKRD40, CHSY1, ATOX1, RAB29, NFE2L3, TMEM123, NOVA1, C2CD5, P3H4, NCOA1, MTR, ATP6AP2, ANP32E,
XPR1, BRWD3, PLEKHA3, ACTA1, CXXC5, FGF5, ATP9A, PALS1, CNTNAP3, PRPF40A, KBTBD6, CEP164, PTEN, SH3BGRL2, KIN, PPP4R4, GRPEL2, GTF2A1, PLIN2, PPARGC1B, RNF10, RTN1, KPNA4, MET, MBTD1,
SLC9A6, CUL3, IGF2BP1, TRMT6, IPMK, LPXN, TOR1AIP1, CNR1, NR3C1, BRINP1, ZCCHC14, ZMAT3, ZFP30, TNFRSF10D, HMGA2, CPS1, CERS6, MIDN, BZW2, CX3CL1, MTERF4, SRP19, AKT3, SRPRB, ATP2A2,
SSR3, MAP3K13, FPGS, LAMP3, E2F5, SYDE2, PISD, SLC35E3, XIAP, KIAA1143, MIS18BP1, SUMF1, TFAP4, SRSF2, RAB6A, PUS7L, HYCC1, TCEA1, KIRREL1, MED1, REXO1, UQCRH, RUBCNL, CSNK1E, GNPDA1,
SLC35F5, DNM1L, MTF2, B2M, KDELR2, SMC1A, KCNH8, ARPP21, FBXL17, FOXN3, USP22, EPC2, NPM1, ARGLU1, PTGR1, SERTAD2, ZNF529, CRIM1, EHD2, CPEB4, PPP1R15B, UBQLN1, OLR1, MTMR9, TWSG1,
TEC, DUSP7, RNF4, RELCH, LPIN2, SYNPO, AGO1, DLC1, SELENOF, HNRNPA3, MAD2L1, SLC12A6, SFMBT1, PCDHGA11, RYK, SLC39A10, CAPZA1, ZBTB10, HCLS1, C9orf72, ZFP91, ARHGEF7, FMR1, MAGT1, SHH,
ZMYM2, OTUD6B, RAPH1, ZFYVE16, CYP51A1, DLGAP1, YWHAZ, EMP2, KCNK5, TMED5, FBXL3, CPOX, SCD, MAPKAPK5, RPL37A, C2orf68, COIL, ARL4A, TAOK2, SEC62, KLHL5, RBM14, FEZF1, PTPN11, KATNAL1,
ZNF22, PPP2CA, CDC50B, GIGYF1, C4orf46, RCAN2, TENT5C, STK26, LRRC59, ZC3H11A, RAB22A, BAZ2B, FBXW11, STS, ZHX2, SIX4, GPM6A, TMEM50A, CD59, FOXA2, ABCG1, SAT1, KCNIP1, TEX261, RCL1,
CFL2, C12orf76, CEP85L, LATS1, U2SURP, PCYOX1, AC012254.2, ZNF493, PSMB5, ARHGAP12, EDIL3, STIMATE, CTBP2, PCDHGA1, RMND5A, SDE2, SSBP2, PTCD3, RAP2A, TMEM101, DLX2, NR1D2, GNPTAB, SUGP2, TLR6,
PDP1, PDE3A, NOL11, TMEM33, ERI1, WDR37, CDC73, KDM6B, HNRNPK, AZIN1, EIF4EBP2, CDC37L1, PDE5A, MAP3K1, C21orf91, LPAR1, TUBA1C, USP14, SRSF7, ARL6IP6, ATRN, FHIP2A, ARL4C, RNF168, TBC1D14,
HBP1, ZNF33B, FBXO30, PRRC1, AGTPBP1, BASP1, RDH10, SUMO3, DDOST, ZC3H7A, GNA13, ZNF248, PTPRE, PLPPR4, ATRX, OPCML, TMEM181, NUP43, ROBO1, NRP2, SRPK1, ATXN7, KDELR1, GIGYF2, ONECUT2,
AKAP13, ZNF326, UBL3, SYP, SUB1, TMEM121B, GNE, NACC1, PTGS2, NMI, FAM91A1, PCDHGA7, INSIG1, NUP155, INHBA, NUP54, MKLN1, IP6K2, AK9, UBTD2, HMGXB4, KIAA1671, MPV17, DCAF10, RBBP5,
ITGA6, TMEM183A, ITGA4, API5, ZNF721, ST6GALNAC3, TRAF7, PRKCA, TARBP1, LONP2, RBMXL1, JOSD1, PEX5L, EIF4E, CUX1, CDK12, DCP2, RND3, RXRA, TMEM97, TMEM39A, DTX3L, TRAF3, TET3, AC012213.5,
TYW5, CAMK2N1, TRA2B, KCTD20, ERCC6L2, HCFC2, DTNA, HNRNPD, ARFIP1, LTBP2, BHLHE41, HSP90AA1, BMPR2, HTATSF1, ERCC4, FOXO1, TMPPE, CD81, SYNE2, RAB2A, SHROOM3, PDCD4, NTM, GCSAM, TMEM63C,
ZBTB47, HMGCR, CRCP, ZFAND5, GALC, GOLIM4, CHN1, SRSF6, DYNC1I2, RNF38, THAP12, SCG2, MARCHF5, MYZAP, GOLGA3, SYT11, IRX3, CMTR2, SHE, PCLAF, ATP8B1, GABARAPL1, PCYT1A, SPP1, H2AZ2,
PDZD8, TIGAR, RRM2, CERS5, VMP1, ZBTB39, KIFBP, KLF10, TRPC1, MAPKAPK2, DENND5B, ADAMTSL1, HIPK1, PCDHGB1, EEF1E1, ACTG1, NRBF2, SEPTIN7, ZDHHC17, TNIK, CCDC88C, GOLM1, MOCOS, WIPF2, POLE3,
SLC75A1, WAPL, RALGAPB, DNER, EFNB1, TTC9C, RPS6KA3, CREBBP, C18orf54, DDX3Y, SH3GLB1, CNOT6, MAP3K2, CDC42BPA, CD2AP, NRXN3, RPIA, MIB1, NISCH, MCL1, SCP2, LDLRAD4, ERO1A, PJA1, CHPT1,
ARL10, ZIC1, PAFAH1B2, MFAP3, ITPRIPL2, NDRG3, CPNE3, SPIN1, AMPH, POGZ, UBE3A, RNF217, SBNO1, CALR, NEDD9, WIPF1, ZNF23, UBP1, PLEKHB2, SENP6, NR4A2, PTX3, TGOLN2, PCDHGA9, ATAD1,
GLI3, CADM1, UFM1, FKBP1A, ATP2B4, MED20, ITGAV, TVP23B, RPAP2, DUSP1, LIN54, XRN1, ALG10B, DEGS1, BICD2, TMEM248, DNAJB1, ALDH6A1, NCK2, CDCA4, ING1, ZZZ3, RAB5C, RCC2, MXD1,
TRAF6, ATAD3B, TIMM21, SEPTIN6, ZNF587, XPO6, RBM5, ETV3, SCAF11, AKT1, ROCK2, CD44, UBTF, LARP1, RASEF, EIF3M, CBLN2, DAPK1, TSPAN15, LRP6, COL4A1, SNRPF, ZNF92, UAP1, HNRNPA0,
MAPK1IP1L, DYNLT1, IGF1R, RNF141, UBXN2B, CHN2, OSBPL8, SNX6, SH3RF1, GAN, UBXN7, EID2B, TASOR, ZNF670, RBFOX2, C1S, SDHAF2, KDM4A, RHOA, ERLEC1, KLHL42, PABIR2, TATDN2, ENC1, SNX3,
FADS1, CPSF2, ARL8A, CCSAP, RPA1, SQSTM1, YME1L1, M6PR, LSM5, LRRC7, ANKRA2, NT5DC3, MOB1B, TUBB3, GRIN2B, CBLL1, SUN2, CAPNS1, PKP4, MCM3, SSR1, EML1, G2E3, NSD3, TRIB1,
INPP4A, POU3F3, ADSS2, FAT1, COL13A1, PCDH11X, BOD1L1, HSPH1, SERPINH1, ETNK1, ZNF516, MAPK10, ELAVL2, AP1G1, AL136295.5, DICER1, KIF3C, GRAMD2B, PPM1A, TIMP3, BMF, CDK13, FAM234B, SPINT1, ZNF28,
UQCRB, RBM27, UIMC1, AHR, DIAPH2, RNF111, AGFG1, AP2A1, CACNB4, EPHA2, PAFAH1B1, PGAP1, RIC1, DCPH1, PIK3CB, IER5, TMCO1, SPRY4, CCDC82, PTP4A1, LPP, PTPRB, RAD51D, BET1, UBN2,
WDR75, POLR1F, KIF13A, TMA16, ZNF827, MBLAC2, VPS36, DDX51, TMEM156, RBM17, NKAIN2, MSX2, HELLS, RBMS3, DOCK10, HSD17B12, MIER1, NEO1, RIMKLB, FZD8, MRPS5, LRIF1, CEP15, ARFGEF3, STAU2,
USP7, SNAP23, OSBPL3, MBP, IL6, CRNKL1, TNPO1, PPP3CB, CRKL, STRN, ATXN1, CCDC186, GFPT1, CCDC97, OXR1, SORL1, TMEM65, SMURF1, AL355312.5, RYBP, ELAVL1, EPB41L3, CALCRL, ANKFY1, CLIC4,
PRDM2, HMGN1, INTS3, WDTC1, ANKRD46, HIP1R, SKIDA1, HDAC2, MPEG1, AC007687.1, ZNF623, FAM219A, RASAL2, IFT46, LAPTM4A, MYSM1, PCNX4, NCOA2, LRRC58, CFAP263, VASH1, DPP8, ATP6V1A, MKNK2, DUSP4,
PPFIBP1, LYPD6, JAG2, MYO10, GOLPH3L, SEMA4C, TRIM23, NFE2L2, NTN4, REV3L, PYGL, CAMTA2, GXYLT1, ARL13B, FOXC1, UBE2D1, ANKRD50, RBMX, PRKD3, FEM1C, VIM, UNC13A, ART3, AC092143.1, PRDM15,
ANXA7, PSMD11, TMED9, PCDHGB3, SVIP, SATB1, DDX3X, SAP30, NDEL1, ARHGEF10, ATP7A, RAD21, NR3C2, TMEM267, NDUFB6, PODXL, CSPP1, TWF1, PCTP, TRIM2, TVP23C, ILRUN, CBX5, DNAJA2, JARID2,
JPT2, CBX3, KBTBD8, DNAJC13, GET1, STAM2, ESM1, MIEF1, ELK1, ZNF236, ARIH2, SPHK1, ACBD5, CLDN4, HMGB1, VAT1, SPOCK1, SPRY2, PTGER4, NOTCH2, HACD2, ABI2, PAWR, PAPOLA, YRDC,
ABRACL, FAM217B, EAF1, CDC34, ZCCHC3, RASGEF1B, NAB1, MBNL1, SPINDOC, GTF2E2, ACTR10, JUN, NUP58, VDAC2, VIRMA, IGF1, STARD3NL, TMEM138, ABCA2, RUNDC1, CCT3, PIK3R1, PRSS23, TMEM38B, SIX1,
FBXL20, INTS6L, SLC30A1, MTRR, RHOB, MGAT5, POLK, QKI, SQLE, UTRN, TTYH3, PPM1F, ZNF292, WSB2, RORA, PCMT1, BCL11A, ONECUT1, SLC39A13, ZNF680, CDH13, ZC3HAV1, SMURF2, SH3PXD2B, CLDN12,
PDGFA, VPS4B, PAH, HEG1, POLR2B, MRPL19, HNRNPH3, ZNF451, KPNA1, NABP1, ATF7, NPLOC4, SHANK2, PRR14L, GOLGA7, ATXN7L1, FUT9, ENSA, TBCEL, PRPF38B, SUPT16H, FHL1, NUP50, SP3, EZR,
OTUD3, FAM24B, PPP2R1B, ETS2, ARPC1A, ING5, UBA6, TIMP2, ATL1, LZTFL1, EIF2AK2, SERPINE2, NECTIN1, FSTL1, ATF1, ZFP36L1, G3BP2, TLCD4, DKK1, PEDS1, FBXO7, RHOBTB3, PSAT1, GOT2, MED13,
VCP, RP2, XPNPEP3, BTG1, PIM3, CNOT7, ZBED11, SPART, GLCE, CLCN3, TOMM20, MAN1A1, IDI1, SYT4, SKI, SLC38A2, BIRC5, UBE2Z, PHACTR2, TMED2, TOR1AIP2, HEXIM1, CEP350, ZMAT2, SLK,
SMS, PHF20, GLUL, CIAPIN1, PABPC4L, ZNF468, SHROOM4, MANEA, MORF4L2, CLDN1, PATZ1, ACOX1, MAPK1, USP54, VPS26C, RDH11, ZNF318, WNK1, ARID3A, CELSR3, LMBRD2, CPSF6, SMARCA2, GCLM, ACER3,
MAPK6, TRIM4, CHORDC1, SESN3, SPAST, VPS26A, YWHAG, SNTB2, PNRC2, RANBP9, SLITRK4, LIN9, PNMA2, ZCRB1, HLTF, KMT2A, CD274, E2F7, SCAMP1, PATL1, ANAPC11, SLC2A8, GPBP1L1, SCYL2, SNIP1,
UFL1, VPS4A, RBM15, TM2D3, TDG, STAT1, DGKE, MARCHF7, FBXO28, ZNF239, C1orf21, FAM89B, PREX1, DCAF16, SRSF11, SMIM13, ZNF207, QSER1, HERC4, KIAA0513, MYCT1, TCF4, ESR1, DPY19L3, GABRB2,
SERINC3, RC3H2, UBN1, ELF1, CCNA2, BUB3, RNF34, CDKN1B, WWP2, SMAD3, KDM2A, DKK3, TRMT10A, FLRT2, BDNF, AP1AR, PRPS2, TMX4, SNAP91, AC004922.1, MTCH2, ARHGAP29, TARDBP, DSTN, STRN3,
SLC2A14, CLNS1A, IMPA1, LCP1, HIC2, BTAF1, NECAB1, GPR137C, ELOVL7, BTRC, NAA30, RANBP2, SLC35G1, SSNA1, MPZL3, NDRG4, DEPDC1, MSL3, OSBPL10, HTATIP2, PLEKHG1, HIF1A, SOAT1, ZFAND4, ITGB1,
NCOA6, STK4, TMPO, BRMS1L, FBXO8, FAM120A, FAM76A, RABGEF1, SLC44A1, RBM25, TTC17, UPF2, KIF3A, FRMD4B, FKRP, ESYT2, KIF23, NOLC1, SACM1L, TXNDC5, HOXA3, SIRT5, ARHGAP21, SOX5, CDC23,
NIPAL3, PIGK, SMIM14, ELK3, TMEM167B, MAP3K20, ID1, PLA2G12A, PEX2, GRSF1, MORF4L1, ADAT2, MID2, EMP1, EI24, AL121594.1, SETD3, ATP5MC3, ICE2, SPCS1, UBE2C, FYTTD1, MLLT10, SPATA2, ARL5A,
KLHL8, ZNF772, CA2, FAM199X, ARHGEF6, WBP2, OGA, CMTM8, KIFAP3, HAUS6, TMEM192, MFHAS1, LIN7A, C6orf89, CCNYL1, COQ7, GPAT3, THBS1, PCDHGA3, RNF19A, SMAD5, PPARD, SLC2A13, ALG8, RUNX1,
DDX21, MTCL3, MED12L, DNAJB14, NAA25, ELL, PMAIP1, CDK14, NUDT11, SP1, ZNF615, BEX1, NPAS2, RAD18, R3HDM2, PCDHGA2, GNAI2, VTA1, GNB1, JRK, PANK3, UBIAD1, PDCL, SYPL1, MTDH,
SPCS2, SEC63, MTTP, DNAJC14, GNG11, DENND3, TBX3, ANGEL2, KCNJ3, LYRM7, TMX1, PCNA, MARK3, FAM168B, BCL2, SLC12A5, OTUD4, ZNF431, CUL4B, LAMP2, PPM1L, TANC2, SEPTIN8, MMD, JAG1,
ASAP1, RNF149, GTF2I, TRNT1, IREB2, TCF12, PAN2, KANK2, H1-10, TUG1, SERBP1, GPR107, EPHA4, TCF7L2, CDC6, GSE1, VPS13A, NUP210, REV1, SENP1, TMEM59, LHPP, CELF1, CPEB3, FHDC1,
VKORC1L1, ANKRD27, MSL1, ZNF227, ASPH, LYRM4, KIAA1549, IDS, MINDY2, PEAK1, FAM177A1, SELENOT, KIAA1217, PCDHGC3, KIF3B, MRFAP1, WWP1, PCDHGA8, LRP11, CDH5, PEX19, PHAX, PKN2, GMCL1, BCAT1,
SLC2A10, CUL5, C1GALT1, RGS10, HIF1AN, AP3M1, PHLDA1, BORCS7, YY1, IFNAR1, MKRN1, RARG, HCFC1, DSTYK, LEPROTL1, FAM120AOS, LMNB1, ZNF367, TM9SF3, OCRL, TXLNA, TTN, PARP14, CEMIP, PALM2AKAP2,
CISD1, DYNC2LI1, RPS6KA2, ACSL4, MBNL3, TOR1A, CAV1, MLEC, PTAR1, TENT5A, PTPN4, STYK1, CBX4, SRRM2, CAMSAP2, ARFGAP2, TEAD1, ARK2N, LONRF2, VAPB, F2RL1, AC015813.2, ATP6V1B2, KLHL28, TP53INP1,
TMEM51, GPBP1, CNOT6L, CTSF, ILF3, WNT5A, JADE3, ZNF181, PAIP2, RIOK3, ALCAM, TUSC2, NPTN, FOXK2, ACVR2A, RAN, RSF1, NRP1, ZDHHC20, DYNC1LI2, CAMK2D, SIRT1, SEPHS1, AKAP6, PABPN1,
LONRF1, ARFGEF2, RLIG1, PRP4K, FOXJ3, DESI2, ARF6, SYBU, ZFX, NHSL1, ARID1A, TXNDC17, ABCA1, CERT1, RRP1B, YWHAE, NEIL2, GMPS, DIO2, RANBP1, AMER2, KLHL15, RHOBTB1, SLC35B4, PIP4K2C,
CCDC6, TOMM70, UBXN4, DSC2, DDN, LLPH, ATXN3, STX16, DPY30, CSNK1D, HOXA10, CDK1, HELZ, GPR180, TNFRSF1A, LTN1, CPNE2, SET, AFTPH, ARHGEF9, CDC42SE2, ITPR3, BAZ1A, IRF2BP2, GAD2,
ALKBH5, TENT4A, PPME1, SPRED1, ZNF24, NHLRC2, TMEM182, BRWD1, GLIPR2, ABHD2, ZBTB44, ZBTB20, HMOX1, RERE, APP, KDR, PDXK, THUMPD1, TRAM1, MPLKIP, PIAS2, PHLDB2, LCOR, TAF3, MAPK4,
RAP2B, EXPH5, CELSR2, AL035461.3, CLOCK, TP53I11, CSPG5, PCGF6, PSD3, QDPR, GDI1, GJA1, PCOLCE2, PKIA, EXOC8, DYRK2, COPB1, AHCYL2, ABL1, CCL2, PRC1, TIMELESS, CFAP97, CHD1, STIM2,
NUCLEOLIN, MGME1, PITPNC1, THSD4, CREBL2, NCKAP1, IPO9, TPM4, EHBP1, KIAA0408, WSB1, RFFL, VAMP3, ARHGAP35, AQP4, NRIP1, SETD1B, BID, KLF9, ZC3H12C, STMN2, NUP62, CDKN2B, CLCN5, BLTP1,
TMEM87A, DCUN1D3, CTNNB1, KTN1, LAMA4, TNKS, ANLN, MAP3K7, ICAM1, FZD6, HSP90AB1, UBE2E1, BAHD1, ANXA4, SLC9A2, PDCD10, KPNA2, NRCAM, MSI2, CABLES2, SLC15A4, ZC3H6, HNRNPC, PEX13, DERL2,
CREB5, TM9SF2, AC118553.2, PIKFYVE, RIMOC1, LNPK, SLC23A2, TRIM32, SIAH1, HOXC8, ENAH, PCDHGC5, PTBP3, SFMBT2, ASAH1, CADM2, PRKAR2A, TBC1D13, ASPM, COPA, THOC7, CORO1C, TRPS1, HOXB8, CIPC,
AC004593.2, STAT3, CAPRIN1, C17orf58, GBE1, PKNOX1, TSC1, SNAP29, LZIC, THBD, TXNRD1, NET1, COL5A1, CDKN2C, CAB39, RNF144B, DCTN3, MEAF6, LSM4, GOPC, INTS2, LIN7C, METAP2, AP3D1, TBC1D25,
SAMSN1, RREB1, BROX, SNX5, RAB23, MEAK7, CDS2, TMOD3, RABGAP1L, LGALSL, ARFRP1, ETS1, RBMS1, FAM76B, TBC1D4, CHERP, RAP1GAP2, ZNF14, LCLAT1, RNF11, VAV2, IQSEC1, TIPIN, GGH, NDUFS1,
GRM5, TULP4, PDIA5, CPSF7, EML4, FYB1, HDHD2, PIAS1, KDM5D, HMG20A, PCDHGA6, FMNL2, CST3, TSLIG3B, DCAF13, SLC35F2, SMAD7, CSNK1G3, PLEKHA2, HMGN2, HLCS, ZBTB38, PPIP5K2, MOSPD2, ZSWIM6,
OSTM1, GNL3L, NIBAN1, APC, TMEM50B, MRPL20, DSEL, MSANTD4, CHUK, FOXG1, CAMSAP1, DERL1, MBTPS2, NAA50, PLAGL2, JAM3, NIFK, ANKRD13C, NSUN3, STK35, ENDOD1, NAPG, AFDN, LDAH, HNRNPDL,
DENND4B, TPM3, KIF5B, OSBP, CD55, GNPNAT1, MPRIP, GRHL2, CCSER2, SCML2, NSD2, TSPAN9, YAP1, CHTOP, BPNT2, USP12, RALGDS, STX3, MTX2, CCNY, CBFA2T2, KMT2E, BLOC1S6, BMP2, SCARB2,
ITPK1, CAST, SOX2, AXIN2, DFFA, ZNF407, PPP6R3, CYP2U1, TNC, ELL2, PCDH1, PAQR3, GORAB, TBL1XR1, GAB1, CMTM7, VPS13D, FOXK1, RNF135, BNIP3L, SLC46A3, CD109, HMGA1, PARD6B, RAD1,
BCL7B, MTRNR2L1, C2CD2, DCP1A, CEP170, MYEF2, SORBS2, FRMD3, VPS41, MAPRE1, AEBP2, PBK, F11R, RBM26, FUT8, ADGRB2, ASH1L, ADCY6, EDN1, EDEM1, TMEFF1, JKAMP, COPS8, MCC, RBPJ,
SAMD8, SLC11A2, EXOG, ZNF264, S1PR2, S100P, IL6R, CHURC1, FAM169A, ADAR, THBS2, ZNF146, PPP4R3A, TRIM24, DLG1, ZMIZ1, TMED8, ANK2, PCGF5, NDN, TMEM250, MEGF10, PDPN, HEATR1, FXN,
PANK1, SEL1L, COL1A2, CEP192, UGDH, KDM1B, HOXB3, RADX, SOD2, SAMD4B, STAG2, ABHD17B, EPS8, ZC3HAV1L, ARHGEF2, IRAK2, DDX19A, KRIT1, PRORP, CDC42, ANKRD52, FJX1, PDE7A, NAV1, ZBTB18,
ADGRG6, GMEB2, FNBP1L, PRKAB2, TEAD2, PBRM1, PELI1, KDM3A, KLF12, SACS, PRELID3B, LIN28B, MTSS1, RBM15B, CMTM4, IKZF2, MIER3, BCL2L2-PABPN1, ANKLE2, CACNA1D, RALGPS2, CDC42EP4, NRXN1, SRPRA, SSTR1,
FAR1, CREBRF, GINS4, PLXNA2, COL12A1, GIT2, CNN3, PLEKHF2, CAPZB, DNAL1, EMC10, PSME3, CNIH1, EVI5, SCG3, H1-0, PER2, ETV5, HNRNPL, GPAM, FBLN2, SLC18B1, HYCC2, COA3, ZCCHC8,
AGO3, ZNF217, TOP2A, PON2, KLHDC3, KIF11, SMAP2, FAM13A, PRUNE2, TBL1X, GPM6B, KATNBL1, B3GALNT1, VDAC1, NEK6, DGCR2, TTC3, ITGB8, ZNF800, SELENOI, NAP1L1, TLE4, SOX4, LMO7, PCBD2,
CCNG2, SGTB, BIRC3, OPA1, NDC1, SOX9, KCNIP4, UHRF1, SMIM7, ZNFX1, FCHSD2, GCA, ELOA, LUC7L3, NT5C2, ZNF507, MIDEAS, TRIP11, CTNND1, TM4SF1, ATP5F1C, NECTIN3, TRIM33, GRHL1, RUMY1,
SENP5, NAB2, GLO1, CACNB2, STXBP5, SPOCK2, TMEM41B, PHF2, ZBTB34, ACBD3, ZFAND3, NCAM1, USP31, FCF1, SCRN1, IGFBP5, SYNJ2BP, EPHB4, CEP57, CISD2, KRT222, PRRX1, C19orf47, CALM3, TFAP2C,
SULT4A1, TMEM47, TIAL1, ANTXR1, SLC25A44, PHF6, NACC2, NADK, SAR1B, SMAD4, SCN3B, SMIM8, FAM216A, PDPR, NECAP1, SNX12, WWC3, WASL, RAP1A, CELF2, ATAD2, WASF3, TGFBR2, MYBL1, LUZP1,
LIFR, RFC3, TNFRSF1B, ABHD3, OARD1, ATP13A3, DNAJC8, COTL1, LOX, UBA3, ACSS2, PLEKHA8, RBM38, B4GALT5, SRI, TXNIP, FBLIM1, TIMCC, RNF138, RMP64, POT1, PTK7, KMT5B, FRA10AC1, CARNMT1,
ZMYND11, RBM12, ZNF502, HIVEP2, MATR3, CCPG1, KANSL1, MOB4, ADGRL2, GRB10, ELK4, SACK1D, NEMP2, MAPRE2, PLIN3, SNRPD1, ZMYM4, CREB1, HP1BP3, DNAJA3, PRR7, RSAD2, LRCH2, FIGN, RTL8A,
PYGO2, IPO5, AKT1S1, ANKIB1, ZNF704, AKIRIN1, NF1, PURA, TNFRSF19, ADAMTS4, CASP2, DTWD1, ARRDC3, RCAN3, CRLS1, KCNJ2, CCNK, SLC7A2, ORC2, CPA4, NUP160, PNN, MAT2A, NKAPD1, RAP2C,
RDX, BCL10, ZXDA, RABL6, CASP7, DUSP5, UBE4A, SNRNP48, ZDHHC13, MEX3A, PRPF4, RSL24D1, ACTR3, NID1, GADD45B, VOPP1, TMEM268, ERH, CCDC47, SLC39A14, LMO4, PTPRA, KIF1A, EDA, PPP2R5E,
SESTD1, SPECC1L, SEMA3A, ZKSCAN2, PHC3, EP400, ENPP4, ABHD17C, SON, ARL6IP1, TTPAL, IRAG1, CHD9, ZNF503, QRICH1, RANBP6, ATP6V1C1, MEF2D, TMEM263, URGCP, SUMO1, MBNL2, PLP1, INO80D, UHMK1,
PREPL, TOB2, PAN3, BRD1, MFN1, COMMD6, ZNF708, MFF, SRFBP1, SLC25A32, SPTLC1, CYTH3, FBXW7, CNEP1R1, WAC, CCDC126, SLC1A4, MARS2, ARMCX1, SLC71A2, SPRTN, CRY1, GFOD1, ERLIN1, JMJD1C,
STX12, PTGR3, GJC1, PTGFRN, NEK7, SPARC, CYBRD1, CTDSPL2, BMPR1B, THRAP3, TAC1, MOSMO, SF3B3, AGPAT5, LARP4B, LAPTM4B, AFF4, TRIQK, FKBP9, ZKSCAN1, TLL1, NCBP2, LMAN1, PRKACB, LMBR1,
MANBAL, BCL11B, DNAJC10, RCAN1, EPHA5, FAM114A2, ZNF518B, RELL1, KDM7A, CCNT2, DHTKD1, FKTN, GASK1B, PCDHGB5, CSRNP3, MBD2, PRKDC, AC027644.4, RIN2, EIF1AD, JAZF1, ERBIN, APAF1, AQR, CREBZF,
PCNP, RAB5A, CD93, PPP2R5C, TRIB3, CXCL11, SLC1A2, GCLC, PHF13, NDUFB5, LCORL, FNDC3A, SHQ1, SEMA3C, UBAC2, SDC2, SMARCA5, PPP1R2, BRD3, ARHGEF12, ACAP2, SRSF8, RBM33, MAP4K5, LYPLA1,
RICTOR, DDX52, PLEKHA1, TLK1, CERK, ZFC3H1, IL2RB, SUN1, NETO2, LRRC47, FKBP5, TMEM209, CKS1B, PTK2, CTDSP2, CAAP1, SGPL1, SV2B, NFAT5, NUP153, FERMT2, SHROOM2, SPAG1, RAB18, VPS13C,
ZDHHC9, CANX, RCOR3, MN1, BRI3BP, ID4, RBM3, PPP3R1, KBTBD11-OT1, RTL8C, DLAT, CHD4, HBS1L, FGF2, CNTNAP4, FOXP1, ATF7IP, STARD7, APMAP, EREG, KCTD12, IRF9, VGLL4, LRATD2, TANC1,
SIGMAR1, VHL, EEA1, CEP97, DIRAS2, PPP1R12A, MTX3, UBE2S, MTAP, KLF5, TJAP1, UBE2H, PAK2, ANGEL1, RCHY1, CMPK1, MASTL, MECP2, GLCCI1, TMEM68, NOAZFP, AR, ZEB2, TMTC3, ATXN7L3B,
ATF2, AC099850.2, AHNAK2, KAT6A, DUSP6, TNRC6A, MYO5A, SETD2, CALM2, MAB21L1, HSPD1, ATP2B1, TMEM64, KLF11, LACC1, CDV3, RALBP1, LSM11, ATP8A2, HCCS, ACTR2, ZNF585B, RAPGEF1, GBP4, GABRA4,
PTGES2, GABARAPL2, UBE2K, USP46, SLC30A7, DENND6A, C8orf33, NLK, RBAK, MAPK8, NPTX1, SRBD1, PCDHGB4, SSX2IP, FAM114A1, TPM1, COQ10B, EPB41L2, RBBP6, PDE4B, KIAA1958, TAF8, RAMAC, DMD, MTMR12,
ANTXR2, EFR3A, HDDC2, NUMB, BCL7A, ZFYVE9, GLS, PSMD10, PPP1CB, YOD1, ARID3B, MARCHF6, TAGLN2, BAG5, DPYSL2, PRNP, STK39, CLCC1, MAT2B, KMT2D, CASC3, EPHA3, CDCA8, GATAD2A, SMARCAD1,
KDM6A, BCL2L1, HNRNPH1, AP3M2, ZNF805, CREG2, PHF19, SLC7A1, ZNF703, CRYM, OTULINL, CTH, AVL9, NOP14, SUDS3, PIM1, MFAP3L, LRRC8A, PVR, CFLAR, RBM12B, SMNDC1, RORB, SLC20A2, UTP11,
ZNF664, RAB7A, LARP4, CD9, TRAPPC8, PLLP, ZC3H14, ANKRD10, STAG1, PPIL4, SEC31A, EOGT, ZNF398, TK2, REXO2, LYRM2, FZD4, ALKBH3, RAD23B, TRMT112, SLC19A2, RAD51AP1, CACUL1, PLXND1, RPS6KC1,
HNRNPLL, RAB3C, HNRNPM, RAB1A, TRAPPC10, HEBP1, AL135905.2, TAB2, TJP1, VPS35, EGFR, FOXN2, SLC71A1, PSMD12, MORC3, NFIC, GTF2E1, HINT3, C5orf15, FOXJ2, RAPGEF2, PDGFC, MYLIP, SPATA13, ERRFI1,
TSC22D3, UBE2Q1, PHF12, TRPM7, SPIN4, MAP1LC3B, ERLIN2, FOXF1, GOSR1, SEH1L, CLASP2, TBP, PCDHGB6, RASA1, ACTR8, CLPTM1, RAB10, VEZF1, HUWE1, PSME4, ATP11B, FZD5, TYW3, ELP1, ANKRD28,
HPRT1, LDLR, ACIN1, DCUN1D4, SYT1, SYNJ2, RIMS3, STEAP2, KLHL4, VANGL1, ENTPD4, PTGES3, UBE2D2, CHMP2B, AC068831.6, ZNF281, RPRM, CRBN, RNF115, RASA2, AGPAT3, GSK3B, AL139011.2, CAV2, BRD10,
DCAF12, RAB31, ZNF280B, STX7, BTF3L4, EIF2S3, MYADM, ARPC5, ANKS1A, SNX22, CENPH, ZNRF2, TACC1, TMEM170B, CALU, RABGAP1, PRICKLE1, PGP, KLF2, CDK2, EPN2, SMIM15, DAG1, ABI1, DCUN1D5,
EXOC2, GNG12, ARPP19, MED13L, ALS2, NMD3, SLC4A7, CACNA2D1, TMX3, PPTC7, SH3BP2, SRSF10, CTNNBL1, TGIF1, CITED2, GABRG2, NFIA, UBQLN2, TFRC, OSR2, TRAPPC6B, TSC22D2, IGF2BP3, RLF, APLP2,
BTBD2, TSG101, SMC5, SLC9A8, LIMCH1, NRBP1, PPIL1, LNPEP, FAABTP, GNAQ, AKAP11, RNF41, HNRNPF, DDHD2, PRKAG2, HS3ST3B1, APH1B, IGSF3, GTF3C4, PLCL1, NAPB, ATP11C, TRIM65, KLF6, TRMT11,
SUZ12, ADAM19, RIF1, GGPS1, MRPL49, PMEPA1, SLC7A11, PCDHGA4, PBXIP1, HIP1, ARNT, TAOK1, FGF12, COG3, PRKAR2B, EIF1B, CLCN6, TNS1, UBE2V2, LGR4, FAM3C, RPRD1B, AC244197.3, GALNT1, ZNF706,
KPNA3, DNAJB6, KIF1C, RPRD2, HOOK1, PPM1B, PSIP1, EEIG1, TERF2IP, FNIP2, ATP2B2, TGFBR3, JAK1, SNX13, PIK3R3, SZRD1, CHMP5, TCEAL8, RAP1GDS1, JUNB, IRF2BPL, FAM120C, CRK, SPRY1, TMTC4,
IER2, KHNYN, ZFP36L2, CACYBP, ASB2, SMPDL3A, NKIRAS1, STAU1, PDS5B, KRAS, TIMM10B, SLC25A24, UBE2W, UBE2G1, ATG13, ENO2, PNMA1, ABCA5, SHOC2, CDK6, CNBP, PDCD6IP, RPUSD4, MCMBP, DDI2,
UBE2D3, SEC61A1, PROX1, RAC1, TRIM35, ST3GAL5, CREB3L2, CCDC14, HSDL2, VEGFA, SOX11, IRF4, NUDT21, MTMR2, MEF2C, FANCL, ZSCAN12, HNRNPR, SCAF8, SS18L1, PIP4K2A, FOSL2, EGR3, LUC7L2, VGLL3,
RNF128, LMO3, PTPRK, FBXO38, TRIM13, PPP2R5A, TANGO2, SLC17A5, CCND1, CHD6, SRRM1, SPRYD4, OSMR, DENND11, XPO4, TMCC3, CDON, E2F2, PRDM1, EIF3E, WWTR1, UBE2N, SORT1, XBP1, DCAF6,
AP1M1, GAS2L3, ZMYM6, BIVM, TAF1, MMP16, IRF2, SLC26A2, KDM5B, EMSY, DCAF7, PRKAR1A, ERCC6, EYA3, RAB5B, ABCE1, SMG7, RET, GPRC5A, PCDH9, TRIM44, CHFR, MPC1, PTCH1, ZFP37,
SNRK, CD69, PPIG, CDH1, ABHD10, SREK1IP1, MACROD2, BTG3, PLPP3, RAB30, CHML, SKA2, MRPL21, TNKS2, SLF2, MYH9, ZNF783, ZNF738, PRTG, GRWD1, STK38L, YPEL2, PSAP, RAB14, C5orf24,
PRKAA2, FASN, NT5E, NIF3L1, STK38, ZFHX3, YTHDF1, MAN1A2, RRM2B, MTMR3, TFPI, AFG2A, MAST4, UNKL, WDR36, SMAD9, CBL, ZNF697, U2AF2, IL1RAP, ZBED4, PCBP1, THY1, PLXNC1, TIA1,
LATS2, ACO1, CTSD, BCOR, CD46, AURKB, BIN1, ARCN1, PJA2, RFX7, RUNX3, SDC4, HOXD13, EIF4A2, CKAP4, PSMB1, MACIR, DPYSL3, VCL, MAP4K4, PUM1, KLHL24, MOB3B, NFKBIB, TUBA1A,
EP300, PCDHGB2, IL6ST, STK17B, PURB, RHOT2, ZNF687, ZBTB1, DCTN5, GTF2H3, ERAP1, AK5, NEDD4L, KHDRBS1, CHAMP1, TRIM55, GINS1, TTC28, PHLPP2, FGD6, KCNC4, ARF1, ACVR1B, MARCKS, THOP1,
JPT1, DGKD, LIX1L, ZNF714, NIPA2, UBFD1, ITPRID2, TRIM41, RRAGA, PGAP4, IDH1, LYPLAL1, DNAJC24, NDFIP2, SLC2A3, KHSRP, ABCA10, FRMD6, NAV2, DCUN1D1, AEN, SLC16A1, ADD1, HOXB9, FXR1,
TET2, ACSL3, MESD, SPOPL, TMEM165, RAB12, HTRA1, CASP8, PFDN2, WDFY1, SEC23IP, NEDD4, JCAD, FST, NCEH1, FUBP1, P4HA2, FADS2, GATA6, OVOL1, MDM2, IVNS1ABP, SUSD6, PCDHGB7, SYNM,
FBXO11, NUDCD3, LPL, ACTR3B, CNOT4, ZEB1, CPEB2, ARL6IP5, POU2AF1, PANX1, FBXL5, NAA20, SEPTIN10, PHACTR4, RO60, ITGA2, FUT4, ZBED6, SRP9, ADAMTS2, THRB, PGPEP1, LAMC1, NCK1, PCDHGA5,
EPM2AIP1, TSLIG3A, CLTC, TMEM63B, SPRYD7, COPS3, TFDP1, TPD52, UBE2E2, CILK1, PEG3, RASSF3, ACVR1C, BICD1, YBX3, TM2D1, PGM2L1, SIK1, ZC3H12A, DNAJB11, YWHAB, CSNK1A1, POU4F1, MSN, CLASP1,
MMP15, NFYC, KIF5C, NPNT, AMY2B, CAMK2A, SS18, PHC2, SC5D, SLC25A23, FKBP14, RAB11B, FOXO3, EFNB2, MINK1, TFAP2A, RGCC, DIP2B, CHD7, SOWAHC, ASF1A, HNRNPUL2, MGAT4A, TFAM, MRPS27,
NFIX, TMEM70, HK2, GTF3C1, JADE1, RRAS2, SOS2, SKAP2, SERF2, ABHD13, SYNRG, KCTD16, INTS6, UMAD1, MMRN1, DDX18, TMEM170A, TMT1A, FGFR3, NBN, NFIL3, ARMCX3, RFK, TMEM245, GPD2,
GAS7, SIKE1, BBX, ADNP2, MMS22L, GMFB, RAPGEF6, PDCD5, CLN8, SRSF5, LLGL1, DHX9, CBX7, ATP1B1, CIAO2A, EED, ACVR2B, PLCH1, RHEB, SRPK2, SOCS3, PPP1R3B, FNDC3B, FAS, KIAA0930,
ZNF331, KIAA1549L, SMG1, TTLL7, CAPN7, BNIP2, ZNF718, PDLIM5, LSM12, CELSR1, LRRFIP1, LYSMD1, UGCG, SRSF1, NEBL, ASB7, ACSL5, SAE1, SLC41A1, NAP1L2, STARD4, ZNF592, GABPA, NUFIP2, TGFBR1,
BLOC1S5-TXNDC5, HSPA5, NOVA2, TRAM2, AC010547.4, ATXN1L, SGMS2, UBE2R2, AMFR, TLNRD1, KLF7, MYRF, SNCA, KDSR, SLC35F6, FAM107B, ARHGAP20, FBXO22, HECTD1, MPHOSPH9, AMOT, DAZAP1, BTG2, AL096711.2, CEP290,
CD99, CDC27, ZNF10, SKIL, OTULIN, MACF1, ADM, MAML1, ITM2B, EID1, KDM2B, KPNB1, ATL3, EXD2, FGG, PIGS, SCAMP4, HNRNPU, CHSY3, DTD2, RMND5B, ZRANB2, FOXF2, SNRPE, PTPRG,
WASHC4, NUS1, RNPC3, EPS15, RNPEP, PRCP, SMOC1, ZNF518A, DIPK1B, NFKBIA, USP37, NSUN4, AK3, RNF145, POFUT1, EPAS1, ATP1A1, EHF, ZNF621, ZC3H4, ADAMTS19, NKRF, RSBN1, PDS5A, CDC50A,
CCNI, SASS6, PMP22, NEURL4, LRPPRC, SAP18, ZFHX4, UACA, VAPA, GBF1, OXNAD1, GABRB3, PALMD, SF1, KDM5A, MXRA7, SSBP3, TNRC18, ZIC3, MAP3K21, RAB11FIP2, CHM, GPR132, BCAP29, KDM5C,
PAX9, PGK1, BCAP31, CDH2, CCDC117, DGKH, PCSK1, RTN4, USP47, BAZ2A, SLC35A4, SIAH2, TSN, ERMP1, RGS7BP, PMP2, GOLT1B, FIGNL1, TRAPPC13, NXPE3, CGGBP1, SNX16, DCBLD2, CDK2AP1, PITPNA,
AP1S2, DCTN6, SLC38A1, SETD7, ZNF548, ANO6, DNAJA1, KLHDC10, TENT4B, AMD1, AL445524.2, CDKN2AIP, SREK1, AC004223.3, DPY19L1, LEMD3, TSPYL1, SLC2A4RG, GATAD2B, ZNF638, CNOT8, RIT1, CNOT11, RPL23, CLIP1,
REEP3, TMED10, TSNAX, GUCY1A2, MAZ, IQGAP1, SF3B1, IL1B, RABEP1, LRRC57, NIP7, SLC8A1, ZBTB33, CBLB, LY75, COMMD2, SRGAP1, HSPA4, WDR82, ECHDC1, SMAD2, IPO8, TMEM185B, ARL2BP, CYB5B,
TLE3, CDIN1, ARF3, GAREM1, PNRC1, POGLUT3, HERC1, FNIP1, PRICKLE2, CEMIP2, MMP14, SMAD1, PCDHGA12, PPM1K, CPD, PCDHGC4, PFN1, RCOR1, PRDX3, RNF182, DNA2, ZSCAN9, UNG, NCAM2, SSH2,
PHLPP1, GTPBP2, STEAP1, HSF2, B4GALT1, CUL4A, DCTN4, C5orf22, MECOM, PNISR, DENND1B, PLA2G15, PPP1R9A, PUM2, WDR72, B3GNT2, SDCBP, MMGT1, CDYL2, EMC4, MEF2A, CD37, FEM1B, CD151, CAPN2,
PM20D2, SMARCE1, ZNF627, CASP3, PCMTD1, SETX, SLC25A36, UBR1, PTPRJ, SMC2, GPCPD1, HDIP1, TMEM43, LRP12, SEPTIN11, RCN1, TNRC6B, ZBTB43, EIF5, SNRPB, ZNF101, SUCO, LYSMD3, FAM222B, PRKCB,
TTC38, LIMS1, CEBPA, PTPN3, ATP8A1, BAG4, CAMTA1, RAB40C, KCTD3, EPB41, TMSB4X, TMEM167A, DNAAF5, BTBD3, SNN, SCML1, MTPN, NHLRC3, C3orf52, TMEM106B, AMOTL2, POU2F1, DRAM1, DEK, SPEN,
SMG8, CHMP1B, GNAI1, PLPP5, ARFGAP3, RPE, ASAP2, NUCKS1, ACTB, HECTD4, MALT1, ATG14, CCNT1, MKI67, TOP2B
